Organism: Mus musculus
Source: miEAA, miRPathDB GO Biological process mature

microRNAs (1):
- mmu-miR-874-3p

microRNA set: tRNA processing
